Gene set: PMC9082625-JEM 20210390 TableS1.xlsx-Sheet1-Table S1 Genes Identified As An RET Signature RET
Species: Homo sapiens
Database: Enrichr library Rummagene kinases
Study: PMC9082625
Set type: gene sets mined from supplementary tables of open-access papers
Resource: https://rummagene.com/

Genes (181):
HLA-DMA, SUV39H1, RAI1, PCP4L1, LHFPL5, CDHR1, HPN, ISL2, GCG, PPFIA2, MYO5B, HPCAL4, PAX2, CPLX3, UBE2C, RAB6B, TAAR8, SYCP1, ANKH, PLAAT1, HLA-DRB3, RGS6, RYR2, FIBCD1, SLC32A1,
GNAT2, CRH, MAPK8IP1, CYP3A43, TSPAN1, SPHKAP, TAC3, HLA-DRB1, LRRC23, SFRP2, ADAT3, SULT1A4, CNBD1, MFGE8, PAX6, HOXC5, HTR1F, SHISA9, CADM2, SLC1A6, TSHR, EPDR1, LTBP1, NPR1, CYP3A5,
RASL11B, CFAP251, MSMP, DAO, AQP8, FFAR2, DNAH5, PRKG2, SYT11, ANKRD1, UBLCP1, B3GNT7, ARHGAP23, UNC13A, CDH16, HES1, DNAH12, DCLK1, GDF10, SLC4A5, TCF21, NLN, CRYGB, CPLX1, TMEM119,
SLC1A2, ITLN2, ANK1, GRIK5, TP53INP2, TDRD5, HOXA3, USH1C, TAFA4, PRSS53, CRYGN, MYH11, SP9, BMERB1, SHC3, TLR2, SYT6, NPDC1, SH3BP2, SAMSN1, OSBP2, PRL, CYTH1, SYNGAP1, HLA-DRB5,
RD3, SULT1A3, RRAD, SLC13A4, OSGEPL1, ELFN2, PHF1, CYGB, CHRM4, TAC1, TMEM196, KCNK9, DDX19B, TMC4, SPATA1, SLC3A2, PABPC1L, ZNF407, HES5, SLC38A8, GRIP2, GIMAP4, TMEM179, TUBB2A, GRIA3,
SORBS2, ITLN1, CRHBP, GALNT9, GRIA4, MPRIP, HOXC4, SPRED3, PANX1, STMN4, TDRD7, PTPRG, NCAM1, GRK1, MTSS2, RRM2, LCTL, PRR18, GIMAP1, AURKB, CST7, EFCAB10, SALL1, ENDOD1, NKX2-4,
ABCA4, NPFFR1, GRIP1, BTN1A1, BGN, APOF, WNT8B, IYD, TAFA1, ADRA1A, SULT1A2, ASB11, PRC1, NEK2, GRID2, CLDN4, PGLYRP2, PDE9A, NCAM2, FAM163A, LTA4H, SULT1A1, PDC, EPHA10, BIN2,
KCNK10, ST3GAL5, VGF, SLC6A19, ETV4, HLA-DRB4
